Gene list: protein ubiquitination
Species: Homo sapiens
Database: Harmonizome dataset GO Biological Process Annotations 2023
Description: The process in which one or more ubiquitin groups are added to a protein. (Gene Ontology, GO_0016567)
Link: http://amigo.geneontology.org/amigo/term/GO_0016567
Set type: biological process
Association: gene-biological process associations from curated gene annotations
Measurement: association by literature curation

Genes (435):
RACK1 RNF25 MAGEF1 KEAP1 RNF103 UCHL3 SPSB4 TRIM10 TRIM64B NPEPPS CHFR TRIP12 UBE2E1 KLHL22 RNF151 ZNF598 TRIM73 BIRC2 UBA1 UBE2W TRIM48 CCNF KLHL24 IRF2BP1 TRIM17
KLHL18 BIRC6 RNF181 TRIM55 NEDD4L UBE2D2 TRIM51 PCMTD1 HECW2 DTX1 UBE2R2 RNF166 FBXO2 TRIM52 RNF208 TRIM49C RNF34 RNF13 FANCF ZSWIM8 RNF7 FANCE DCAF15 RNF11 RFPL3
CUL4A RNF31 TRIM2 TRIM34 TRIM38 DEPDC1B RNF213 FANCC MKRN3 HERC6 UBE4A LOC284023 RAG1 WSB2 SPOP UBE2K TRIM3 RAD18 RNF186 ITCH FBXO32 RPGR UBE2V2 DAW1 THOP1
BABAM2 RNF10 FBXO22 SMURF1 PEX12 ASB12 CUL4B LRSAM1 NAE1 NHLRC3 UBE2O CBLL2 RBBP6 ISG15 RC3H1 ANKIB1 NEURL1 DTX3L ARRB1 TRIM63 BRCA1 TRIM37 RNF122 RNF114 TRIM60
WWP2 KCTD10 MSL2 TNKS2 TNFAIP1 RNF223 TRIM56 RFPL4A RNF20 RNF19A ZC4H2 TRIM13 ATG3 TRIM33 PELI2 CDC34 FBXL3 KLHL41 AMFR ASB4 ASB9 SH3RF3 RNF26 UBE2L3 ZNRF3
ANKRD9 TRIM6 TRIM5 VCPIP1 RNF115 CUL3 UBB SKP1 TRIM75 UBE2QL1 TRIM43B UBE2G1 ZNF738 TRIM26 TRIM11 VPS18 FBXW5 UBR3 FBXO45 LNPEP WSB1 ANAPC7 RNF185 OTULIN USP7
FBXO24 USP5 LMO7 RNF217 DTX2 TRPC4AP TRIM62 FBXW8 MARCHF2 UBE2N UBE2D4 CUL5 UBE2J2 NHLRC1 BLMH UBE2J1 UBE2S BARD1 CUL2 RNF144A RNF168 PJA2 CAND2 RPS27AP5 HERC5
UBOX5 NEDD4 DDB2 TRIM41 ABCB11 RFPL1 TRIM21 RNF19B FBXL17 TRIM54 TOPORS KLHL12 SH3RF2 TRIM7 RUSC1 C10orf90 DDA1 MARCHF5 TRIM43 TRIM4 UHRF1 MKRN1 FBXO28 WWP1 TRIM15
UBE2Q1 TAF1 KCTD13 VHL ARIH1 TRIM74 FBXL5 UBR1 RNF139 FBXL15 RNF44 RAD51 LZTR1 USP9X FBXL2 TRIM49B LOC122319436 ERCC8 SASH1 RNF157 LOC646862 VCP RNF141 TRIM61 HERC4
TSPAN17 RNF167 MDM2 ASB5 RNF14 MARCHF3 CBFB ANAPC16 AMBRA1 MYCBP2 CRBN MARCHF6 UBE2A CUL1 FAAP20 TRIM44 DDB1 RNF6 EIPR1 TRIM23 TRIM35 TRIM32 RMND5A SH3RF1 SMURF2
RNF38 UBE4B PPIL2 FBXO9 RNF187 RNF113A CCAR1 RNF41 PEX2 UBA6 FANCG ASB1 TRIM71 RNF8 RNF126 SIRT1 CBL KLHL2 TRIM49 RBCK1 LOC122513141 ARRDC4 RFPL4B FBXL7 AREL1
PLK1 TRIM47 UBE2L6 TRIML2 RNF125 MARCHF1 RFPL2 ANAPC11 MKRN2 FANCB CBLL1 TRIM72 PRAME HERC2P3 RFWD3 ELOC UBE2C ARRDC1 CTNNB1 UBE2D3 RNF182 FANCA RNF152 FBXO7 PDZRN3
RLIM RNF220 MARVELD3 MUL1 MEFV CAND1 FBXW7 BTRC KBTBD8 KLHL9 TPP2 SDE2 TRIM24 ENC1 TRIM51G CUL9 SPSB1 TRIM39 MYLIP TRIM40 NEUROD2 ASB11 RNF183 RNF144B RNF43
CNOT4 RCHY1 KLHL42 BSPRY OS9 BRAP UBE3A BRCA2 ARIH2 RBX1 UHRF2 UBE2B KLHL20 UBD SPSB2 TRIML1 KLHL3 MGRN1 MARCHF8 BIRC7 TRAIP UBE3C TMEM129 TRIM64 UBE2D1
PEX10 TRIM49D1 RPS27A UBR5 RNF138 HACE1 FBXO25 SHPRH KLHL21 MIB2 FAAP100 TRAF6 HERC2 PINK1 TRIM68 KLHL7 RFPL4AL1 PCNP UBE2H TNFSF13B MKRN4P STUB1 ASB2 TRIM64C RNF112
RNF111 FBH1 FBXO10 HLTF TRAF2 NFE2L2 RNF39 TRIM22 MARCHF7 TRIM69 OBI1 SYVN1 RNFT1 KLHL25 UBE3B TRIM77 RNF4 UBE2V1 DTX4 NFX1 RNF146 CUL7 KLHL8 TRIM25 GAN
UBE2NL PRKN TNKS MIB1 UBA52 FBXW11 CBLC HERC3 FANCL NUB1 UVSSA FBXO11 VPS11 FBXO4 PRPF19 ARRB2 RC3H2 HECW1 UBE3D TRAF7 TRIM58 UBE2T HUWE1 KLHL13 NEDD8
TRIM50 BFAR BCL2 DET1 DZIP3 RNF135 MDM4 FBXL21P TRIM14 TRIM31
